# Chiasm glia cells, Brain

Organism: Drosophila melanogaster
Source: singleCellBase
Tissue: Brain

Markers, PMID 31746739 (2):
- hoe1 (hoepel1)
- wrapper (wrapper)

Papers: Single cell transcriptome atlas of the Drosophila larval brain
